Organism: Homo sapiens
Source: Orphanet rare diseases and associated genes

Associated genes (3):
- IGF2 (insulin like growth factor 2): disease-causing germline mutation(s), PMID:18159214
- H19 (H19 imprinted maternally expressed transcript): disease-causing germline mutation(s), PMID:15651076 PMID:16532391 PMID:18159214
- KCNQ1OT1 (KCNQ1 opposite strand/antisense transcript 1): disease-causing germline mutation(s), PMID:15651076 PMID:16770802

Disease: Isolated hemihyperplasia
Isolated hemihyperplasia is a rare overgrowth syndrome characterized by an asymmetric regional body overgrowth, involving at least one limb, and associated with an increased risk of developing embryonal tumors, principally nephroblastoma and hepoblastoma.
Identifier: ORPHA:2128
Parent terms: is a Overgrowth syndrome; is a Macroglossia; is a Polymalformative genetic syndrome with increased risk of developing cancer
